# Talar aplasia

Organism: Homo sapiens
Source: Human Phenotype Ontology gene annotations

Absent talus owing to a congenital defect.

Genes with this phenotype in their diseases (1):
- EN1 (engrailed homeobox 1): ENDOVE SYNDROME, LIMB-BRAIN TYPE (OMIM:619218, 1/1)

Identifier: HP:0033977
Synonyms: Absent talus; Talus aplasia
Parent terms: is a Abnormal talus morphology
